microRNA set: Zfp617
Species: Mus musculus
Database: miEAA, miRTarBase mature

microRNAs (13):
mmu-miR-1896 mmu-miR-1955-3p mmu-miR-208a-3p mmu-miR-208b-3p mmu-miR-3064-5p mmu-miR-3085-3p mmu-miR-3087-3p mmu-miR-3092-3p mmu-miR-3093-3p mmu-miR-3113-5p mmu-miR-344f-3p mmu-miR-3470a mmu-miR-499-5p
